# negative regulation of double-strand break repair via nonhomologous end joining (GO:2001033)

Organism: Mus musculus
Source: miEAA, GO Annotations indirect mature

microRNAs (28):
mmu-let-7a-5p, mmu-let-7b-5p, mmu-miR-10a-5p, mmu-miR-10b-5p, mmu-miR-1195, mmu-miR-1199-5p, mmu-miR-1946a, mmu-miR-1955-5p, mmu-miR-196a-5p, mmu-miR-19b-3p, mmu-miR-26a-5p, mmu-miR-298-5p, mmu-miR-3065-5p, mmu-miR-3082-5p, mmu-miR-3089-5p, mmu-miR-329-3p, mmu-miR-33-5p, mmu-miR-339-5p, mmu-miR-362-3p, mmu-miR-378a-3p, mmu-miR-425-5p, mmu-miR-466q, mmu-miR-546, mmu-miR-665-3p, mmu-miR-706,
mmu-miR-709, mmu-miR-804, mmu-miR-876-5p
